# riboflavin

Organism: Homo sapiens
Source: Probes & Drugs

Targets (13):
- BRCA1 (BRCA1 DNA repair associated): biochemical pActivity 4.9
- CASP1 (caspase 1): biochemical pActivity 4.85
- CASP7 (caspase 7): biochemical pActivity 4.9
- FBXO3 (F-box protein 3): biochemical pActivity 5.0
- HBB (hemoglobin subunit beta): biochemical pActivity 4.5
- HSD17B10 (hydroxysteroid 17-beta dehydrogenase 10): biochemical pActivity 4.6
- HTT (huntingtin): biochemical pActivity 4.65
- KDM4E (lysine demethylase 4E): biochemical pActivity 4.93
- KMT2A (lysine methyltransferase 2A): biochemical pActivity 5.1
- LMNA (lamin A/C): biochemical pActivity 5.7
- MAPT (microtubule associated protein tau): biochemical pActivity 4.9
- MEN1 (menin 1): biochemical pActivity 5.1
- RECQL (RecQ like helicase): biochemical pActivity 4.45
